Organism: Xenopus laevis
Source: Alliance of Genome Resources disease annotations
Evidence codes: IEA electronic annotation

Associated genes (2):
- agrn.S (agrin S homeolog): implicated via orthology, IEA based on AGRN (Hsa)
- agrn.L (agrin L homeolog): implicated via orthology, IEA based on AGRN (Hsa)

Disease: congenital myasthenic syndrome 8
A congenital myasthenic syndrome characterized by autosomal recessive inheritance of prominent defects of both the pre- and postsynaptic regions and muscle weakness that has material basis in homozygous or compound heterozygous mutation in the AGRN gene on chromosome 1p.
Identifier: DOID:0110657
Synonyms: CMS8; CMSPPD; congenital myasthenic syndrome 8 with pre- and postsynaptic defects; congenital myasthenic syndrome due to agrin deficiency; congenital myasthenic syndrome, with pre- and postsynaptic defects
Parent terms: is a autosomal recessive disease; is a congenital myasthenic syndrome
